aspartate metabolic process
Sus scrofa, Gene Ontology annotations

The chemical reactions and pathways involving aspartate, the anion derived from aspartic acid, 2-aminobutanedioic acid.

Identifier: GO:0006531
Synonyms: aspartate metabolism
Parent terms: is a amino acid metabolic process; is a dicarboxylic acid metabolic process
Child terms with annotated genes: L-aspartate biosynthetic process (3); L-aspartate catabolic process (3)
Aspect: biological process
Evidence codes: IBA biological aspect of ancestor; IEA electronic annotation; ISS sequence or structural similarity

Genes annotated directly (4):
- GOT2 (glutamic-oxaloacetic transaminase 2): involved in, ISS
- ASPA (aspartoacylase): involved in, IEA
- GOT1 (glutamic-oxaloacetic transaminase 1): involved in, ISS; IEA
- DDO (D-aspartate oxidase): involved in, IBA

Further genes annotated to more specific terms (2):
- ASS1 (argininosuccinate synthase 1)
- GOT1L1 (glutamic-oxaloacetic transaminase 1 like 1)
